Cell type: Myeloid cell, Blood vessel
Species: Mus musculus
Database: CellMarker 2.0
Cell Ontology: CL:0000763
Papers: Author Correction: Single-cell profiling reveals heterogeneity and functional patterning of GPCR expression in the vascular system. Nature communications 2019 (PMID 30923344) | KLF4 (Kruppel-Like Factor 4)-Dependent Perivascular Plasticity Contributes to Adipose Tissue inflammation. Arteriosclerosis, thrombosis, and vascular biology 2020 (PMID 33054397)
Tissue: Blood vessel
Condition: normal

Marker genes (2):
- Itgam (integrin alpha M): experiment (PMID 30923344)
- Ptprc (protein tyrosine phosphatase receptor type C): reported as Cd45; experiment (PMID 33054397)
